GO term: regulation of intracellular pH
Species: Schizosaccharomyces pombe
Database: Gene Ontology annotations
Description: Any process that modulates the internal pH of a cell, corresponding to a change in hydrogen ion concentration.
Identifier: GO:0051453
Synonyms: cell pH regulation; cellular hydrogen ion homeostasis; cellular pH regulation; pH regulation in cell; proton homeostasis; regulation of cell pH
Parent terms: is a regulation of pH; is a intracellular monoatomic cation homeostasis; is a regulation of biological quality
Child terms with annotated genes: intracellular pH reduction (11)
Aspect: biological process
Evidence codes: IBA biological aspect of ancestor; ISO sequence orthology

Genes annotated directly (3):
- oxr1 (V-type ATPase inhibitor and disassembly protein in response to oxidative stress Oxr1): involved in, ISO
- pma1 (P3-type proton ATPase Pma1): involved in, IBA
- pma2 (P3-type proton ATPase Pma2): involved in, IBA

Further genes annotated to more specific terms (11):
- vph1 (V-type ATPase V0 subunit a)
- nhe1 (plasma membrane/prospore membrane sodium ion/proton antiporter Nhe1/Sod2)
- vma13 (V-type ATPase V1 subunit H)
- vma5 (V-type ATPase V1 subunit C)
- vma4 (V-type ATPase V1 subunit E)
- SPOM_SPAC2F3.18C (ribonuclease kappa-like protein)
- vma2 (H(+)-transporting V1 sector ATPase subunit B)
- vma8 (V-type ATPase V1 subunit D)
- SPOM_SPAC15A10.06 (CPA1 sodium ion/proton antiporter)
- vma6 (V-type ATPase V0 subunit d)
- vma16 (V-type ATPase V0 subunit c'')
